Organism: Schizosaccharomyces pombe
Source: Gene Ontology annotations
Aspect: molecular function
Evidence codes: EXP inferred from experiment; IBA biological aspect of ancestor; IDA direct assay; IEA electronic annotation

Genes annotated directly (5):
- naa10 (NatA N-acetyltransferase complex catalytic subunit Naa10): enables, IEA; IBA
- naa20 (NatB N-acetyltransferase complex catalytic subunit Naa20): enables, IBA
- naa30 (NatC N-acetyltransferase complex catalytic subunit Naa30): enables, IDA PMID:34019809; IEA; IBA
- naa40 (histone N-acetyltransferase Naa40/NatD): enables, EXP PMID:25619998; EXP (has input hhf1) PMID:25619998; EXP (has input hhf2) PMID:25619998
- naa50 (NatA N-acetyltransferase subunit Naa50): enables, IBA

Further genes annotated to more specific terms (1):
- SPOM_SPBC577.03C (GCN5-related N-acetyltransferase)

GO term: protein-N-terminal amino-acid acetyltransferase activity
Catalysis of the reaction: acetyl-CoA + an N-terminal L-alpha-aminoacyl-[protein] = CoA + H+ + N-terminal Nalpha-acetyl-L-alpha-aminoacyl-[protein].
Identifier: GO:0004596
Synonyms: acetyl-CoA:peptide alpha-N-acetyltransferase activity; acetyl-CoA:peptide nalpha-acetyltransferase activity; nalpha-acetyltransferase activity; peptide alpha-N-acetyltransferase activity; protein N-terminal acetyltransferase activity
Parent terms: is a protein N-acetyltransferase activity
Child terms with annotated genes: protein-N-terminal-alanine acetyltransferase activity (1); protein N-terminal-methionine acetyltransferase activity (2); tubulin N-terminal-methionine acetyltransferase activity (1); protein N-terminal-serine acetyltransferase activity (2); protein-N-terminal-glutamate acetyltransferase activity (1)
